Organism: Homo sapiens
Source: Human Phenotype Ontology gene annotations

Genes with this phenotype in their diseases (1):
- XDH (xanthine dehydrogenase): xanthinuria type I (OMIM:278300, 4/4)

Phenotype: Reduced circulating xanthine oxidase activity
Activity of the enzyme xanthine oxidase (EC 1.17.3.2) below the lower limit of normal.
Identifier: HP:6000218
Synonyms: Xanthine oxidase low
Parent terms: is a Abnormal circulating enzyme concentration or activity
